SF1
Homo sapiens, Harmonizome dataset Pathway Commons Protein-Protein Interactions

splicing factor 1. This gene encodes a nuclear pre-mRNA splicing factor. The encoded protein specifically recognizes the intron branch point sequence and is required for the early stages of spliceosome assembly. Alternate splicing results in multiple transcript variants. [provided by RefSeq, May 2010] (NCBI Entrez Gene Database, 7536)

Link: http://www.ncbi.nlm.nih.gov/gene/7536
Set type: interacting protein
Association: protein-protein associations from low-throughput or high-throughput protein-protein interaction data
Measurement: association by data aggregation

Genes (926):
A1CF, AARS1, ABCC5, ABCE1, ABCF1, ACACA, ACAT1, ACLY, ACO2, ACOT13, ACP1, ACSM3, ACTB, ACTBL2, ACTC1, ACTN4, ACTR2, ACTR3, ADAMTSL4, AFDN, AHNAK, AIMP2, AK2, AKR1C1, AKR7A2,
ALDH18A1, ALDH1B1, ALDOA, ALYREF, ANKHD1, ANKRD17, ANP32B, ANXA1, ANXA2, AP2A1, AP2A2, AP2B1, AP2M1, AP2S1, APBB1, APOBEC3C, APOE, APRT, ARCN1, ARF5, ARF6, ARG1, ARHGEF1, ARL2, ARPC3,
ARPC4, ATAD3A, ATAD3C, ATP5F1A, ATP5F1B, ATP5F1C, ATP5ME, ATP6V1B2, ATXN1, ATXN2L, BAG2, BAG6, BCAS2, BCL2, BLVRB, BMP2K, BOLA2, BROX, BUB3, BYSL, BZW2, C19orf53, C1QBP, CACYBP, CAD,
CAND1, CAP1, CAPN1, CAPNS1, CAPRIN1, CAPZA1, CAPZB, CBL, CBX3, CCAR1, CCT2, CCT3, CCT4, CCT5, CCT6A, CCT7, CCT8, CD2AP, CD2BP2, CDK1, CELF2, CFL1, CHCHD3, CHD4, CHMP2A,
CHMP4B, CIAO1, CIRBP, CKAP5, CLIC1, CLIC2, CLIC5, CLNS1A, CLTA, CLTB, CLTC, CNBP, CNN2, CNOT1, COASY, COMT, COPA, COPB1, COPE, CORO1B, CORO1C, CPNE1, CPSF1, CPSF6, CPSF7,
CRKL, CRYZ, CSDE1, CSE1L, CSNK1A1, CSNK2A1, CSNK2B, CTSD, CTSH, CUL3, CWF19L1, CYCS, DAB2, DAP3, DARS1, DAZAP1, DBN1, DCXR, DDOST, DDX1, DDX17, DDX18, DDX21, DDX39B, DDX3X,
DDX42, DDX47, DDX5, DDX6, DECR1, DECR2, DHRS2, DHX15, DHX16, DHX30, DHX37, DHX9, DIAPH1, DIMT1, DLD, DNAJB1, DNAJC7, DNM2, DNMT1, DRG1, DUS3L, DYNC1H1, EBNA1BP2, ECPAS, EDC4,
EED, EEF1B2, EEF1D, EEF2, EFTUD2, EHHADH, EIF2S1, EIF2S3, EIF3A, EIF3B, EIF3C, EIF3D, EIF3E, EIF3F, EIF3I, EIF3K, EIF3L, EIF4A1, EIF4A3, EIF4B, EIF4E, EIF4G1, EIF4G2, EIF4H, EIF5,
EIF5B, ELAVL1, EMD, EMG1, ENO1, EPB41, EPN1, EPRS1, EPS15, EPS15L1, ERI1, ERLIN1, ERLIN2, ESD, ESR1, ESR2, ESYT1, ESYT2, ETF1, EWSR1, EXOSC4, EXOSC6, FAF1, FARSB, FASN,
FAU, FBL, FDFT1, FEN1, FERMT3, FKBP4, FLNA, FLNB, FLNC, FLOT1, FLOT2, FN1, FSCN1, FUBP1, FUBP3, FUS, G3BP1, G3BP2, G6PD, GALE, GALK1, GANAB, GAPDH, GAR1, GART,
GAS7, GCN1, GDI2, GEMIN2, GEMIN5, GFPT1, GLRX3, GLUD1, GMPS, GNAI3, GNB1L, GOLGA7, GP1BB, GRB2, GSTK1, GSTO1, GSTP1, GTF2B, GTPBP4, H1-10, H1-4, H1-5, H2AC1, H2AZ2, H2BC11,
H2BC12L, H2BC13, H3-4, H4C6, HADHA, HBA2, HBE1, HBG1, HBG2, HBZ, HDAC1, HDAC4, HDAC5, HDLBP, HEATR1, HIP1, HIP1R, HIRIP3, HK2, HMGA1, HMGB1, HMGB2, HNRNPA0, HNRNPA1, HNRNPA2B1,
HNRNPA3, HNRNPAB, HNRNPC, HNRNPD, HNRNPDL, HNRNPF, HNRNPH1, HNRNPH2, HNRNPH3, HNRNPK, HNRNPL, HNRNPLL, HNRNPM, HNRNPR, HNRNPU, HNRNPUL1, HP1BP3, HSCB, HSD17B10, HSD17B8, HSDL2, HSP90AA1, HSP90AB1, HSPA1B, HSPA5,
HSPA8, HSPA9, HSPB1, HSPD1, HSPE1, HSPG2, HSPH1, IARS1, IDI1, IGF2BP1, IGF2BP2, IGF2BP3, IGF2R, IGHG1, IL25, IL7R, ILF2, ILF3, ILK, IMMT, IMPDH2, INPPL1, IPO4, IPO5, IPO7,
IQGAP1, IST1, ISY1, ITCH, ITGA4, ITGA5, ITGAV, ITGB1, ITSN2, KANK2, KARS1, KHDRBS1, KHSRP, KIDINS220, KIF2C, KPNA2, KPNB1, KRT1, KRT10, KRT16, KRT18, KRT19, KRT2, KRT31, KRT5,
KRT6A, KRT8, KRT9, LARP1, LARS1, LASP1, LCP1, LDHA, LDHB, LGALS1, LIN28B, LMNA, LMNB1, LONP1, LRBA, LRPPRC, LRRC59, LSM1, LSM12, LSM2, LSM3, LSM4, LSM6, LSM7, LYPLA1,
LYPLA2, LYZ, MACF1, MACROD1, MACROH2A1, MAP4, MAPK1, MAPRE1, MARK2, MARS1, MATR3, MBNL1, MCM2, MCM3, MCM4, MCM5, MCM6, MCM7, MDH2, MDN1, MED17, MED30, MED4, MEMO1, METTL22,
MIF, MPLKIP, MPP1, MRPL13, MRPL19, MRPL43, MRPS15, MRPS17, MRPS2, MRPS22, MRPS23, MRPS27, MRPS28, MRPS31, MRPS34, MRPS35, MRPS6, MRTO4, MSI2, MSN, MTHFD1, MTREX, MYBBP1A, MYH10, MYH9,
MYL12B, MYL4, MYL6, MYLK2, MYO18A, NAA15, NAA38, NACA, NAPA, NAPG, NARS1, NAT10, NCBP1, NCOA3, NCOR1, NCOR2, NDUFA2, NDUFA5, NDUFA9, NDUFS1, NDUFS3, NDUFV2, NECAP2, NEDD8, NFKB1,
NHP2, NME4, NNT, NONO, NOP56, NOP58, NPM1, NQO1, NRIP1, NSUN2, NTPCR, NUCLEOLIN, NUDC, NUDT21, NUP155, NUP188, NUP205, NUP210, NUP214, NUP93, NXF1, OLA1, OSBP, PA2G4, PABPC1,
PABPC4, PABPC5, PABPN1, PAFAH1B2, PAFAH1B3, PAICS, PARP1, PCBP1, PCBP2, PCBP3, PCM1, PCMT1, PCNA, PDAP1, PDCD10, PDCD5, PDCD6, PDCD6IP, PDHA1, PDHB, PDIA6, PDLIM5, PECR, PELP1, PES1,
PFDN2, PFKL, PFKP, PFN1, PGAM5, PGK1, PHB1, PHB2, PHF5A, PHGDH, PI4KA, PICALM, PIK3R2, PIN1, PKM, PLA2G7, PLEC, PLOD2, PLSCR1, PML, PMVK, PNP, PNRC2, POLDIP3, POLR1C,
POLR2C, POLR2E, POLR3A, POLR3C, POLRMT, PPA1, PPARGC1A, PPIA, PPID, PPIH, PPIL1, PPP1CA, PPP1CB, PPP1CC, PPP2CA, PPP2R1A, PPT1, PRDX1, PRDX2, PRDX3, PRDX6, PRKCB, PRKDC, PRKG1, PRMT1,
PRMT5, PRPF19, PRPF3, PRPF4, PRPF40A, PRPF8, PRPS2, PRRC2C, PSMA1, PSMA2, PSMA4, PSMA5, PSMA6, PSMA7, PSMB1, PSMB2, PSMB3, PSMB5, PSMC5, PSMC6, PSMD11, PSMD12, PSMD13, PSMD2, PSMD3,
PSMD9, PSME3, PSMG1, PSMG2, PSPC1, PTBP1, PTCD3, PTGES3, PTPN11, PTPN23, PTRH2, PUF60, PUM1, PYCR1, QARS, QKI, RAB10, RAB11B, RAB35, RAB5C, RAB7A, RAC1, RAC2, RACK1, RAE1,
RALY, RAN, RANBP1, RANBP3, RAP1B, RAP2B, RARS1, RAVER1, RBBP4, RBM10, RBM12, RBM14, RBM17, RBM3, RBM39, RBM4, RBM42, RBM7, RBMX, RBPMS, RCC1, RCC2, RFC4, RNH1, RNMT,
RO60, RPA1, RPA2, RPL10, RPL10A, RPL11, RPL12, RPL13, RPL13A, RPL14, RPL15, RPL17, RPL18, RPL18A, RPL19, RPL21, RPL22, RPL23, RPL23A, RPL24, RPL26, RPL26L1, RPL27A, RPL28, RPL29,
RPL3, RPL30, RPL31, RPL32, RPL35, RPL36, RPL36AL, RPL38, RPL4, RPL5, RPL6, RPL7, RPL7A, RPL8, RPLP0, RPLP0P6, RPLP2, RPN1, RPS10, RPS11, RPS13, RPS14, RPS15, RPS15A, RPS16,
RPS18, RPS19, RPS2, RPS20, RPS21, RPS23, RPS24, RPS25, RPS26, RPS27, RPS28, RPS3, RPS3A, RPS4X, RPS4Y1, RPS4Y2, RPS5, RPS6, RPS7, RPS9, RPSA, RSL1D1, RSU1, RTCA, RTCB,
RTRAF, RUVBL2, S100A7, S100A8, SAMHD1, SAR1A, SAR1B, SARS1, SART3, SBDS, SCAP, SCRIB, SDCBP, SDHA, SDHB, SEC22B, SEC23B, SEC24C, SEC31A, SEC61B, SEPTIN11, SEPTIN2, SEPTIN7, SEPTIN9, SET,
SF3A1, SF3A2, SF3A3, SF3B1, SF3B2, SF3B3, SF3B4, SFPQ, SIN3A, SIPA1, SLC25A1, SLC25A5, SLC2A1, SLC3A2, SLIRP, SMAP2, SMARCA4, SMARCA5, SMARCE1, SMCHD1, SNAP23, SND1, SNRNP200, SNRNP70, SNRPA,
SNRPB, SNRPD1, SNRPD2, SNRPD3, SNRPE, SNRPF, SNU13, SNX3, SORCS3, SPART, SPTBN1, SRC, SRI, SRM, SRP14, SRP9, SRPRB, SRSF1, SRSF3, SRSF6, SRSF7, SRSF9, SSB, SSBP1, SSRP1,
ST13, STAT5B, STAU1, STIM1, STIP1, STMN1, STOM, STON2, STRAP, STX4, STXBP3, SUB1, SUPT5H, SUZ12, SYK, SYNCRIP, SYNE1, TAF15, TAGLN, TAGLN2, TARDBP, TARS1, TBC1D15, TCERG1, TCP1,
TFAM, TFRC, TGM2, TIA1, TIAL1, TK1, TKT, TLN1, TMED4, TMPO, TNPO1, TOMM34, TOMM40, TOP1, TOP2A, TPM3, TPR, TRA2A, TRA2B, TRAP1, TRIM23, TRIM24, TRIM25, TRMT6, TRMT61A,
TSLIG2, TSLIG3A, TSLIG3B, TTC9C, TTLL12, TTN, TUBB, TUBB4B, TUBB6, TUFM, TXN, TYMS, U2AF1, U2AF2, UBAP2, UBAP2L, UBC, UBE2L3, UBE2M, UBE2N, UBE2NL, UBL5, UBR4, UCK2, UHMK1,
UPF1, USP10, USP15, USP39, UTP14A, UTP18, VAMP2, VAMP8, VAPA, VARS1, VASP, VCAM1, VCL, VCP, VDAC1, VDAC2, VDAC3, VIM, VPS26A, VPS28, VPS35, VTA1, WBP4, WDR36, WDR77,
WDR83, WWP2, XPO1, XPO5, XPO7, XRCC5, XRCC6, XRN2, YARS1, YBX1, YBX3, YES1, YTHDF2, YWHAB, YWHAE, YWHAG, YWHAH, YWHAQ, YWHAZ, ZC3H11A, ZC3HAV1, ZFR, ZNF461, ZNHIT3, ZW10,
ZYX
